Organism: Homo sapiens
Source: PTMsigDB
Category: WikiPathways pathway sites

Proteins with sites that go up (10):
- MAP2K1 (mitogen-activated protein kinase kinase 1): S222 up; S218 up
- MAPK1 (mitogen-activated protein kinase 1): Y187 up; T185 up
- STAT5A (signal transducer and activator of transcription 5A): Y694 up
- PLCG1 (phospholipase C gamma 1): Y1253 up; Y783 up
- MAPK3 (mitogen-activated protein kinase 3): T202 up; Y204 up
- AKT1 (AKT serine/threonine kinase 1): T308 up
- RB1 (RB transcriptional corepressor 1): S249 up; T252 up
- AKT2 (AKT serine/threonine kinase 2): T309 up
- STAT5B (signal transducer and activator of transcription 5B): Y699 up
- MAP2K2 (mitogen-activated protein kinase kinase 2): S226 up; S222 up

Proteins with sites that go down (3):
- BAD (BCL2 associated agonist of cell death): S75 down
- CASP9 (caspase 9): S196 down
- FOXO3 (forkhead box O3): S253 down; T32 down

Signature: Non-small cell lung cancer
